# thrombocytopenia due to platelet alloimmunization

Organism: Xenopus tropicalis
Source: Alliance of Genome Resources disease annotations
Evidence codes: IEA electronic annotation

Associated genes (5):
- itga2 (integrin subunit alpha 2): implicated via orthology, IEA based on ITGA2 (Hsa)
- itga2b (integrin subunit alpha 2b): implicated via orthology, IEA based on ITGA2B (Hsa)
- itgb3 (integrin subunit beta 3): implicated via orthology, IEA based on ITGB3 (Hsa)
- LOC116406858 (high affinity immunoglobulin gamma Fc receptor I-like): implicated via orthology, IEA based on FCGR3A (Hsa)
- LOC116406860 (Fc receptor-like protein 3): implicated via orthology, IEA based on FCGR3A (Hsa)

Identifier: DOID:1587
Synonyms: auto-immune thrombocytopenia; immune thrombocytopenia; thrombocytopenia due to immune destruction
Parent terms: is a thrombocytopenia
